Organism: Canis lupus familiaris
Source: Gene Ontology annotations
Aspect: biological process
Evidence codes: IEA electronic annotation

Genes annotated directly (1):
- PLS1 (plastin 1): involved in, IEA

GO term: vestibular receptor cell stereocilium organization
A process that is carried out at the cellular level which results in the assembly, arrangement of constituent parts, or disassembly of a stereocilium. A stereocilium is an actin-based protrusion from the apical surface of vestibular hair cells.
Identifier: GO:0060121
Synonyms: vestibular hair cell stereocilium organization; vestibular receptor cell stereocilium organisation
Parent terms: is a inner ear receptor cell stereocilium organization; is a neuron projection organization; part of vestibular receptor cell morphogenesis
